Transcription factor: DR1 (down-regulator of transcription 1)
Species: Homo sapiens
Database: TFLink, small-scale evidence

Targets (4):
- NR1I2 (nuclear receptor subfamily 1 group I member 2): inferred by curator [TRRUST]; PMID 29087512, 18305375
- NR2C2 (nuclear receptor subfamily 2 group C member 2): inferred by curator [TRRUST]; PMID 21126370, 29087512
- PTGS2 (prostaglandin-endoperoxide synthase 2): inferred by curator [TRRUST]; PMID 29087512, 11840453
- TBP (TATA-box binding protein): inferred by curator [TRRUST]; PMID 29087512, 8670811, 16858867
